GO term: longitudinal sarcoplasmic reticulum
Species: Canis lupus familiaris
Database: Gene Ontology annotations
Description: The portion of the free sarcoplasmic reticulum consisting of longitudinal tubules that connect terminal cisternae.
Identifier: GO:0014801
Parent terms: is a cellular anatomical structure; part of sarcoplasmic reticulum
Aspect: cellular component
Evidence codes: IEA electronic annotation

Genes annotated directly (1):
- DHRS7C (dehydrogenase/reductase 7C): located in, IEA
